Phenotype: decreased tertiary ovarian follicle number
Species: Mus musculus
Database: Mouse Genome Informatics, Mammalian Phenotype annotations of single-gene genotypes
Description: fewer than normal numbers of the ovarian follicle in which the primary oocyte attains its full size and is surrounded by an extracellular glycoprotein layer (zona pellucida) that separates it from a peripheral layer of follicular cells permeated by one or more fluid-filled antra; the primary oocyte occupies the cumulus oophorus while the theca of the follicle develops into internal and external layers
Identifier: MP:0011129
Synonyms: decreased antral follicle number; decreased folliculus ovaricus tertiarius number; decreased folliculus ovaricus vesiculosus number; decreased Graafian follicle number; decreased vesicular follicle of ovary number; decreased vesicular ovarian follicle number
Parent terms: is a abnormal tertiary ovarian follicle number
Child terms with annotated genes: absent tertiary ovarian follicles (8)

Genes whose perturbation gives this phenotype (32):
- E330023G01Rik (RIKEN cDNA E330023G01 gene): E330023G01Rik<Tn(pb-Act-RFP)1.1Zhu>/E330023G01Rik<Tn(pb-Act-RFP)1.1Zhu> PMID:24565867
- Tm9sf5 (transmembrane 9 superfamily member 5): Tm9sf5<em1Dzha>/Tm9sf5<em1Dzha> PMID:34635817
- Tbpl2 (TATA box binding protein like 2): Tbpl2<tm1.1Lzt>/Tbpl2<tm1.1Lzt> PMID:19759265
- Npc1 (NPC intracellular cholesterol transporter 1): Npc1<m1N>/Npc1<m1N> PMID:15105438
- Hmmr (hyaluronan mediated motility receptor (RHAMM)): Hmmr<tm1Plou>/Hmmr<tm1Plou> PMID:25750434
- Nsmf (NMDA receptor synaptonuclear signaling and neuronal migration factor): Nsmf<tm1.2Mrkr>/Nsmf<tm1.2Mrkr> PMID:26977770
- Irs2 (insulin receptor substrate 2): Irs2<tm1.1With>/Irs2<tm1.1With> PMID:17329594
- Sry (sex determining region of Chr Y): X/Sry<em1Takas> PMID:24190364
- Grem2 (gremlin 2, DAN family BMP antagonist): Grem2<em1Stpg>/Grem2<em1Stpg> PMID:34333627
- Gnrhr (gonadotropin releasing hormone receptor): Gnrhr<tm2.1(GNRHR)Djb>/Gnrhr<tm2.1(GNRHR)Djb> PMID:34939930
- Cpeb3 (cytoplasmic polyadenylation element binding protein 3): Cpeb3<em1Gaoxu>/Cpeb3<em1Gaoxu> PMID:34930897
- Sgpl1 (sphingosine phosphate lyase 1): Sgpl1<Gt(ROSA)78Sor>/Sgpl1<Gt(ROSA)78Sor> PMID:19056881
- Csf1 (colony stimulating factor 1 (macrophage)): Csf1<op>/Csf1<op> PMID:8788202
- Abhd2 (abhydrolase domain containing 2): Abhd2<em1Lshko>/Abhd2<em1Lshko> PMID:34568325; Abhd2<em1Lshko>/Abhd2<+> PMID:34568325
- Prop1 (paired like homeodomain factor 1): Prop1<df>/Prop1<df> PMID:31987917
- Zp2 (zona pellucida glycoprotein 2): Zp2<tm1Dean>/Zp2<tm1Dean> PMID:11245577
- Uchl1 (ubiquitin carboxy-terminal hydrolase L1): Uchl1<tm1Dgen>/Uchl1<tm1Dgen> PMID:39667488
- Gclm (glutamate-cysteine ligase, modifier subunit): Gclm<tm1Tjka>/Gclm<tm1Tjka> PMID:26083875
- Scaper (S phase cyclin A-associated protein in the ER): Scaper<tm1a(EUCOMM)Hmgu>/Scaper<tm1a(EUCOMM)Hmgu> PMID:32510560
- Smad3 (SMAD family member 3): Smad3<tm1Cxd>/Smad3<tm1Cxd> PMID:11906909
- Vrk1 (vaccinia related kinase 1): Vrk1<Gt(RRR178)Byg>/Vrk1<Gt(RRR178)Byg> PMID:22741057
- Asah1 (N-acylsphingosine amidohydrolase 1): Asah1<tm1Medin>/Asah1<tm1Medin> PMID:23681708
- Fst (follistatin): Fst<tm1Alsc>/Fst<tm1Alsc> PMID:20032047
- Polr3h (polymerase (RNA) III (DNA directed) polypeptide H): Polr3h<em2Cfe>/Polr3h<em2Cfe> PMID:30830215
- Nfe2l2 (nuclear factor, erythroid derived 2, like 2): Nfe2l2<tm1Ywk>/Nfe2l2<tm1Ywk> PMID:26247513
- Hsf2bp (heat shock transcription factor 2 binding protein): Hsf2bp<em1Amp>/Hsf2bp<em1Amp> PMID:32845237
- Ahr (aryl-hydrocarbon receptor): Ahr<tm1Bra>/Ahr<tm1Bra> PMID:10910997
- Aqp4 (aquaporin 4): Aqp4<tm1Gghu>/Aqp4<tm1Gghu> PMID:18976758
- Gas2 (growth arrest specific 2): Gas2<tm1(GFP/cre/ERT2)Pzg>/Gas2<tm1(GFP/cre/ERT2)Pzg> PMID:27734842
- Kit (Kit proto-oncogene receptor tyrosine kinase): Kit<tm1.1Bsm>/Kit<tm1.1Bsm> PMID:10716931
- Zp3 (zona pellucida glycoprotein 3): Zp3<tm1Pmw>/Zp3<tm1Pmw> PMID:9476659
- Taf4b (TATA-box binding protein associated factor 4b): Taf4b<tm1Rtj>/Taf4b<tm1Rtj> PMID:17207475

Further genes annotated to more specific terms (5):
Sh2b1, Ptpn6, Wdr11, Ggt1, Cdkn1b
